Organism: Arabidopsis thaliana
Source: AGRIS AtRegNet (part 1 of 3)

DAP-seq targets, PMID 27203113 (7202):
AT4G08370, AT4G20006, ALATS, SIP1, PIP5K3, FIP2, RCD1, ERO2, AT2G03900, AT5G56880, AT5G27771, AT2G04515, NAS1, AT3G24580, AT5G11027, AT4G29770, AT5G06400, AT1G04390, AT1G29465, AT1G67340, AT1G15290, WAT1, AT2G24080, AT1G45229, AT4G14990,
TRM23, AT1G10900, AT2G11640, AT1G34570, PIP5K6, AFB2, AT4G08375, RPP8, AT3G08820, LCR23, AT1G27385, AT1G64250, AT5G04045, AT3G02250, PUB12, CYP708A2, AT1G61890, GATA11, AT1G53710, AT2G39950, AT3G29340, AT4G19360, GLR2.5, ATGP4, ANX1,
CHX16, AT2G37820, CYCD4;1, ELF4-L1, AT4G21865, AT1G11740, AT1G14940, AT1G11125, AT1G16600, CEL5, AT3G19660, AT4G14819, AT4G22640, COI1, SKIP16, AT2G11910, AT4G05610, AT4G00165, AT3G58760, AT3G13590, EIF4A-III, BOP2, SUR1, AT3G60710, MIR173,
JRG21, LCR71, AT1G23840, MTHFR2, FQR1, AT5G49500, SRD2, AT5G26130, WRKY42, AT3G24750, AT5G38710, AT5G35340, AT5G25750, AT5G11250, NVL, AT5G04235, TRN1, CYP705A33, AT5G36930, AT2G04500, AT3G26770, CRK8, AT1G52060, AT4G29570, DWF1,
AT1G54905, SNC4, AT5G45290, AT3G62260, MIR779, RABA1e, BG3, ICK3, AT5G19100, RDUF1, AT5G47920, AT5G50230, CAX5, AT2G42390, KIPK, PTAC18, AT1G71240, RUG1, LCR43, AT5G67430, AT2G32450, SIS, HVA22J, AT3G45990, AT3G43850,
AT5G03640, AT3G52510, AT5G64640, LSM3B, ORP2A, AT1G67920, ASPG1, AT1G68330, AT5G28635, AT3G56880, AT1G24095, CYP88A3, BARS1, AT1G78860, AT3G06125, AT5G22390, AT1G24320, AT4G28900, FER, PCS2, TL29, EMB2786, PME3, AT5G13210, AT5G35631,
AT3G44798, AT1G28375, AT5G41380, PUB15, AT4G34180, CML11, AT5G62420, UBP20, AT2G23700, AT1G04140, AT1G33420, AT4G03920, AT4G23030, AT4G38030, AT5G09462, AT1G72130, ABCB15, AT3G01060, AT2G31860, EXO70E1, PLL5, AT3G46340, CRK37, HCA2, AT4G10730,
AT1G64050, FRU, ABCG12, MYB105, FLDH, RABA5b, AT1G21330, DEG15, AT2G47740, AT4G04972, AT5G49430, AT4G14370, SPL5, AT2G27320, MAKR1, AT2G24140, AT1G33110, AT2G40050, AT1G21670, MO1, AT4G08850, AT5G48605, AGL24, AT2G36810, UMAMIT13,
AT1G59710, CYP705A23, AT4G08640, AT1G61360, CYP83A1, LOX2, AT1G67328, AT2G01023, RLP47, IKU1, AT2G33760, AT3G29240, PAP1, AT3G02430, PUB14, DCP5, ANK1, GolS6, THH1, AT5G23170, AT1G10610, AT3G09830, AT3G15350, AT2G25910, LUL3,
AT3G19990, AT2G23870, MMP, AT3G22600, AT3G52920, AT1G79070, AT1G09980, UVR3, AT3G13525, TET13, LEA3, AT5G22610, AT5G46260, AT3G44850, AT3G57470, ORP3C, AT1G17830, SUS4, AT1G12010, ACT8, AT2G38250, AT4G19865, AT1G62970, AT1G14688, AT1G53370,
AT2G26450, AT1G01390, AT2G30190, AT1G04840, AT5G26805, AT4G19902, AT5G40410, AT5G48655, AT5G37240, AT4G03130, AT5G07315, AT1G40104, AT3G59590, AT5G67340, BGLU25, MYB79, AT5G52050, PUB23, AT1G02990, NUDX19, MENG, AT1G67480, AT2G04680, AT2G12500, ATSAC1B,
EMB1444, TBL42, AT3G43715, ELIP2, LNG1, RLP43, IMPA-2, FH4, AT2G20010, AT3G21080, AT5G32875, AT1G61660, emb1703, AT3G48460, LCR84, AT3G45410, AT2G39710, CYP82C4, AT2G33780, B73, AT3G02710, AT4G35130, CYP71B2, AT3G57350, AT3G60210,
AT4G31080, AT1G57670, PERK11, AT1G62421, AT3G13228, AT1G48280, AT2G15160, AT5G58110, AT1G17600, AT2G22620, AT5G35736, AT2G36360, AT4G24090, FLA9, AT4G09500, emb2170, FAB1D, PKP-BETA1, AT3G47230, AT4G23950, WRKY22, AT2G16905, AT1G63230, NUDT17, AT2G27660,
SEC14, AT2G41020, AT2G16895, TIF3H1, TRX5, CYP96A1, HON5, FMO GS-OX3, AT5G41685, STT3B, ENGase85A, DOF1, ETR2, AT4G13040, PDIL1-4, AT2G36480, AT2G36680, AT1G49015, LSU4, AT4G15775, AT5G01130, UVI4, BIG, VIIIA, AT1G44760,
AT3G26240, ASY3, HCAR, CYCP4;1, NFC5, ERF8, AT3G15604, AT5G33070, AT5G10760, AT2G24880, AT1G22890, AT3G11580, ECA2, AT3G18510, CYP71B7, AT4G03380, AT1G16660, AT5G28253, AT1G43895, AT1G05575, EGL3, HCF107, AT1G77290, AT1G62010, TMN6,
AT1G55365, AT2G30060, AT3G03590, AT2G19806, CYCD4;2, AT1G24159, NAPRT2, AT3G51360, AT3G44757, AT1G29179, NRPB5, PIN3, AT3G58930, AT5G29624, AT5G53110, AT4G01670, MYB4, AT5G24690, AT2G15170, AT4G18205, CYP81D1, RTFL8, AT3G45256, AT3G45690, AT5G23650,
MIR166d, AT4G05060, SPA3, AT4G25400, CW9, AT1G78922, AT3G43220, AT5G60615, AT3G06210, AT1G23340, FLA15, AT5G38950, AUX1, CAT7, ALG3, AT3G11230, AT1G54355, AT1G80280, 4CL3, UREG, HO3, RRA3, AT1G78480, AT1G77370, AT1G44740,
FIO1, DXPS1, TH1, SAG24, CLE11, AT3G07260, AT5G26700, AT4G30500, AT1G30050, AT5G17110, AT2G03510, AT5G23760, ARCK1, AT2G17070, AT5G43910, AT3G29771, AT1G18810, AT4G16162, AT2G40765, AT1G11490, AT2G01130, AT2G07880, WDR5b, GSTZ1, CYP705A22,
CYP81D7, AT1G06650, AT3G50835, AT3G21030, AT4G28100, AT5G43240, AT1G28970, AT5G11480, CYP94B2, AT4G08691, AT2G44030, CLE16, AT1G31920, AT5G23510, ATG8G, ROC1, AT2G39270, AT5G43520, EBS1, PLA2A, ABCB23, AT2G03690, ERF10, AT2G39960, AT5G38700,
AT3G18773, AT3G44970, AT5G54760, AT5G44920, AT1G48220, AT5G54040, AT2G21780, AT4G11290, AT5G18500, LOX5, AT2G34150, RKP, AT4G00810, UGE3, AT3G04480, AT4G04790, RHS19, AT5G42220, AT4G15475, WAKL5, AT1G53550, AT5G52800, AT3G12955, AT4G13690, GH9B16,
AT4G06503, AT2G11210, AT5G42690, MS2, GulLO2, RBOHB, MES6, ADT1, AT3G52520, LRR XI-23, CSLG1, EPC1, AT1G55660, AT5G05300, NIT3, AT5G47229, MYB92, RPL27, AT1G15530, AT3G49480, AT4G20830, AT2G29790, APK2A, GulLO3, SBH2,
RLP36, AT5G46510, AT1G77530, AT1G21395, OFP17, IBS1, AT5G14530, AT2G40820, Pol{lambda}, AT4G15260, AT2G42320, PTAC12, AT1G34360, GSTU27, CYP71B6, AT1G50740, AT4G17520, AT3G26445, AT5G39370, AT1G14890, CRK25, AT2G24470, JAL31, AT5G54860, AT4G15150,
NDR1, AT3G59310, ATFP8, ACA2, AT3G46850, TPP2, LON1, SS3, CIPK21, RR12, CKL6, AT1G34320, ACL5, AT1G04900, AT3G63070, GT18, RLP19, ATB' GAMMA, PME1, AT3G50751, AT3G45935, AT5G57785, MAT3, AT5G09510, AT1G69980,
RRTF1, AT1G30925, AT2G29810, FRO5, AT3G19250, CYCJ18, AT1G77890, AT5G13917, AT1G19240, AT3G57950, AT3G48020, UGT76B1, AT4G33620, AT2G36470, AT4G36150, AT1G75730, AT3G48440, URE, FAR1, AT3G42255, CPC, MYB65, AT3G20340, AT1G64405, AT2G27330,
ORC1B, CLE17, AT5G19750, AT1G53366, AT2G21430, AT3G57960, GGT1, AT5G24230, PDK, MIF1, AT5G43196, LYM2, AT5G66580, PHT1;3, DSS1(I), AT5G37474, AT5G32619, AT3G58910, ATPMEPCRC, AT1G24140, PRA1.B5, PSAT1, AT1G13520, AT1G18485, AT1G32120,
AT5G24250, AT5G63220, FLA18, AT1G10400, AT1G27750, AT3G10880, AT4G28030, AT3G17920, AT3G02468, SCRL5, COL9, AT2G22610, AT5G24180, AT5G07360, AT4G01890, AT1G13240, AT5G63040, AT1G74910, AT5G24240, AT5G02950, AT3G59300, QWRF2, AT5G51790, AT3G50710, AT5G01950,
NodGS, CRR4, AT5G33251, DCL2, AT3G63380, PGL34, AT4G18900, AT1G74300, AT4G37250, AT1G69900, AT2G16410, SD1-29, RPK1, RPL24A, AT1G69660, AT3G13370, AT3G45390, AT4G31660, AT3G27473, AT5G63200, AT5G13240, AT5G23610, PUB19, AT2G28060, MYB100,
SPI, AT4G24644, RTL1, GDAP1, PIF3, AT3G54520, GUT2, AT4G30350, AT1G06923, AT3G08960, CYSD2, RLP32, AT4G16750, BAC2, AT5G45180, AT2G10950, BUD2, PEP7, AT5G59250, AT3G17140, AT5G53050, AT1G67590, SPS1F, AT5G65320, HR3,
EDL3, AT5G29635, AT3G44840, AT5G17500, AIL6, AT2G17760, SPHK1, MIR164b, AT5G38250, ACT11, CHX14, RLP28, AT3G58975, PDIL1-6, CRT1b, HST, CYP81D8, AT4G02250, FH19, PAD4, AT3G09960, AT4G23050, AT3G22415, AT1G30190, AT1G01540,
AT5G51520, AT2G39040, AT5G51980, AT4G16267, AT5G64430, AT1G18335, AT5G55600, AT2G04110, AT3G15480, UGP1, AT5G47050, AT2G47640, FLA13, AT5G67411, MOS7, AT3G45730, AT3G48570, AT1G02460, PUX4, AT3G32040, CSLG3, AGO2, SWEET3, AT2G14590, AT3G27510,
AT1G07901, AT3G28918, AT2G43371, LAP1, DSEL, AT3G27999, BHLH100, AT5G55220, AT5G51400, AT3G12915, AT1G73530, TAA1, AT2G37830, AT5G42930, AT5G05240, CIPK12, HSFA3, AT1G28120, AT4G05018, AT3G26950, AT3G22250, AT3G44610, ENODL4, AT4G19520, AT3G59940,
AT1G76290, WRKY72, AT4G20390, SWEETIE, GER1, AT3G13310, BSK2, AT3G17850, AT4G32020, AT5G08180, MKK3, AT5G27220, AT3G19400, RBP47C, AT4G24610, NPR4, AT5G65170, AT1G68650, AT3G24260, AT1G06002, AT1G27330, AT1G06000, DPA4, AT4G39270, CPSF160,
AtS40-3, AT3G42353, AT5G42440, PTB1, AT1G23830, AT5G50801, CRK34, NAC038, CCR3, WRKY51, AT3G50764, AT1G55928, AT3G11180, LCR39, AT1G03830, PSD1, AT3G58520, INT3, AT2G24255, AT2G19755, AT2G43540, BETA-OHASE 2, ABR1, AT4G33040, ERF7,
AT5G12930, AT1G29785, AT5G22450, AT4G39830, MAKR2, AT3G20620, AT2G29020, TET14, AT2G11135, VAB3, AT4G33160, AT1G34420, PDF2, AT1G79060, AT5G60010, bZIP2, AT1G68180, AT2G30000, ABI3, AT1G36640, AT5G38210, AT3G44180, LBD13, FLA1, AT3G16175,
AT4G17590, EFS, AT2G25305, BSK3, AT3G57340, AT1G67720, WRKY38, AT5G03285, GRF3, AT3G26910, AT1G62520, AT4G21910, AT1G33320, AT5G09460, AT4G09770, DMR6, AT2G04510, CAS1, AT3G42083, AT1G11540, AT3G62499, FBP7, AT2G26190, AT3G51330, AT1G53660,
PDE331, AT1G29850, AT5G17140, AT3G33555, AT3G56160, ABCB1, IPT5, AT4G30170, AT2G38890, AT3G45260, AT1G65845, AT1G33930, AT4G36530, PUB18, AT3G51690, AT5G37530, AT5G57230, AT5G28696, EGY2, PLC9, UBQ8, AT1G66345, AT4G22754, CYP705A12, HB-3,
AT5G59500, AT4G25680, GBF6, AT1G72690, AT1G62020, ABCB24, AT1G10090, AT1G41810, ACLA-1, AT1G65490, AT1G73602, AT2G25410, AT1G77200, AT4G12710, AT5G24070, AT5G01670, GPS1, ZIP10, emb1138, AT3G55050, YSL4, NAC053, BGAL17, ERO1, AT4G37432,
CRK26, AT1G30060, AT5G11325, AT4G03020, COBL8, AT5G41660, UTR3, NAC044, AT1G20795, AT3G57740, RPA70B, AT1G14170, AT5G37220, AT3G52330, AT1G11440, AT1G70050, MTHFR1, AT1G30350, AT3G60286, TCP4, SCPL11, AT5G09670, AT3G12502, WAG2, CYP71B30P,
UGT73D1, AT2G37435, UBP4, AT4G23470, CYCD1;1, SDR5, AT1G53190, AT4G08340, SPL15, AT3G14380, AT4G16500, AT3G54530, AT3G56430, AT3G11640, AT3G05230, AT1G27930, AT5G05360, AT1G72120, AT4G27400, AT4G01975, AT5G28641, CYP81D5, AT2G28080, AT3G45400, GEX2,
AT4G07820, CP1, ABCG21, AT5G22070, AGD9, SRS6, RLP35, IQD22, ATG3, NAC046, NRT1.7, AT1G72131, AT3G60090, AT4G38480, AT3G56720, AT2G31800, MIR160a, AT5G57340, PYD4, AT3G05685, AT3G42970, AT1G79130, AT3G15240, AT1G28090, AT1G15450,
EMB2770, FBW2, LHCA1, AT1G30580, AT2G23710, AT5G15680, CYCD2;1, AT1G68960, AT1G02020, TSBtype2, AT2G37540, MYC2, AT1G55040, AT3G07230, AT4G36791, AT5G02280, OLI2, AAT1, AT4G01460, iqd2, AT3G63095, AT4G20930, AZG1, AT2G20030, PBP1,
AT3G01380, AT3G52490, AT1G03050, AT1G27695, AT1G55604, AT5G52220, AT3G45660, IQD26, AT4G34950, AT3G15970, AT2G33793, AT1G08710, AT5G57580, GT13, AT1G78850, AT4G30030, NDL2, emb1211, TLP11, AT1G15190, AT2G25409, AT5G38220, AT3G62310, LCR60, UMAMIT14,
AT4G36430, AT2G46560, PP2C74, AAE14, AT5G53750, AT5G02650, AT2G24170, AT2G35470, AT4G21700, ELF4-L4, MPK3, AT3G48960, AT5G19590, AT5G40800, AT3G11402, GLR3.3, AT3G01960, AT2G46662, PC-MYB1, AT5G43710, KCS6, SCRL26, MAPKKK17, AT2G32291, AT1G51900,
AT5G60000, AT5G01120, SIGA, AT1G47655, AT5G65950, AT1G17330, AT3G04970, KCS5, AT1G50659, HAI1, AT3G10116, AT4G18060, CRF5, TBL35, AT3G13403, SUE4, RLK, AT5G44690, AT5G51630, AT5G02240, CYCD3;3, IDL3, SPP1, HDK, AT1G11300,
RTV1, AT2G39430, AT1G69890, PTR3, AT4G20480, GolS5, AT5G22040, FRS4, AT3G42180, AT3G48650, CCR1, AT5G53895, AT1G45688, AT1G26620, TBL32, AT4G37860, AT1G54820, AT1G35430, PHT3;2, AT4G13266, MBD11, AT2G30032, MAP2A, CYP86A8, RLP50,
AT5G35995, TGG1, CARB, AT4G25020, PBD1, EDA8, TGA9, AT1G11470, LPR1, PDE135, ACS6, AT2G01050, AT4G25330, AT1G79570, GATA9, SHV2, AT3G33118, CDS5, SCPL43, MAP18, AT1G17340, AT3G12970, YUC5, ASD1, AT5G26330,
AT1G56480, AT1G08350, SDR4, CDS1, AT5G32925, AT1G54440, AT1G33340, AT4G16040, AT4G06538, RGL2, AT5G07650, ULP1A, MSS1, LAC12, AT1G11220, AT3G19870, AT2G07483, MYB3, PMT5, PGIP1, AT3G29430, AT3G55780, AT1G36940, AT3G52285, AT4G36510,
5PTase14, AT4G19239, AT1G34070, AT4G28915, AT2G26730, scpl46, AT1G16000, OPT9, SNRK2.2, ROPGEF2, AT5G38340, CYP86C2, AT1G03100, AT4G26483, AT3G19390, AT2G21905, AT3G63360, AT4G22800, MKK5, AT5G10800, RIP4, AT3G50665, AGO3, CXE20, AT3G42090,
ATGSTF13, AT1G16100, AT5G28310, AT1G13680, AT1G24068, NAC2, AT4G10865, ATL1F, AT5G41890, AT2G46550, SQS1, AT5G64120, AT3G12100, SBT4.12, AT5G66250, AT1G69325, AT5G06570, AT3G21300, AT2G41470, A/N-InvC, BOP1, AT2G13910, AT2G03240, BGLU33, AT5G24620,
RRS1, RHA2A, AT5G36903, AT5G32628, AT4G32970, AT3G05610, AT1G64190, AT4G11385, AT5G28672, AT4G36010, AT3G10185, AT5G32450, RLP49, AT5G08310, FBH1, ILP1, AT5G01200, AT4G18650, AT2G40630, AT2G41640, AT4G09120, WRKY62, PME61, AT2G33707, AGL97,
AT5G60710, NAC094, GRH1, AT5G30490, MAPKKK5, AT4G11580, AT2G08986, ARR11, PP2C52, AT1G20230, bZIP58, AT1G45231, AT3G09110, AT1G51350, AT5G50860, AT2G46520, AT1G27670, AT5G53592, LCR12, AT3G60200, AT1G65385, AT5G51590, AT3G26430, AT1G37036, APTX,
AT5G27700, AT5G08670, MIR165a, AT3G58280, AT5G67020, AT3G59780, HEMG2, AT3G42796, AT5G62340, FAMT, TRY, AT4G36520, MSBP1, YDA, AT5G10920, AT1G77260, AT3G21540, EMB2729, AT4G09690, ADR1-L1, BSL1, AT2G20650, CRK7, AT5G56590, AT3G30708,
FRK1, AT1G12030, AT3G25840, AT3G15920, AT1G01660, PAP5, AT3G17110, emb1997, AT1G72125, GATA27, AT1G03400, AT5G28600, AT1G11810, MIR399f, AT4G06632, LCR67, ABCG16, YAO, AT1G62301, MIR840, LSU2, PAP28, AT5G07790, PLL2, PSBW,
AT2G36255, AT2G13125, AT5G19240, AT3G33154, AT5G54050, AT5G22400, AGL64, CPZ, AT2G05280, CYP81D3, AT3G51350, MLO10, AT3G46360, AT4G19570, AT1G09370, AT5G62140, AT3G02610, MYB22, GBF3, AT5G03377, ABCG22, AT5G60700, AT2G32580, AGP20, AT2G32870,
CNGC8, emb2746, HSK, AT4G39060, AT5G63380, VAD1, RABB1a, AT2G11462, MS3, AT3G26860, AT3G02065, KCR2, GSTF7, DIC2, AT1G55410, AT2G17036, MYB87, AT5G28660, AT1G62270, AT1G73650, AT2G05914, SIP2, BSU1, CLC2, AT1G70949,
SERPIN1, JAR1, AT3G63240, AT5G65920, AT1G58070, AT1G17277, LBD40, TPPJ, BSK10, AT3G07540, SWI3C, CDI, AT2G40200, AT2G12640, AT4G01610, DPE1, AT1G47940, AP4.3A, DHS2, AT5G26630, BCDH BETA1, DOF2.4, SULTR1;2, AT2G30220, POLA2,
AT5G41109, AT4G10220, LigB, ARK2, PIRL2, NRAMP1, AT1G72175, AT1G47860, GRF7, DML1, AT2G26840, SKS6, AT4G27270, AT3G18940, DGK4, AT4G01740, AT4G13440, AT3G47050, NCED3, SEN1, AT5G41540, CYCD6;1, AT1G79740, LEA7, AT3G44700,
AT1G34300, ARR6, AT5G61350, AT4G37900, FAH1, LIG1, B120, AT3G11490, AT4G09060, AT3G23530, AT5G43960, CRK, NCED9, SNRK2-8, AT5G59210, AT3G62330, GA3OX2, AT5G63085, AT2G38920, AT3G30213, AT2G25460, AT3G17230, AT3G62200, RD22, EFR,
ARI13, AT3G09385, PUB24, ABCB4, IDD1, AT2G41380, CLL2, AT5G43770, AT2G01060, AT3G27360, AT3G27845, AT3G21290, AT5G10010, AT5G62350, AT5G65120, AT1G61370, AT5G13370, AT3G17740, AT2G18010, AT4G06534, AT2G31390, AT1G04501, DGK1, AT1G52360, NADK1,
AT5G19050, AT1G79150, RPT5B, AT1G15620, AT2G12400, AT2G13146, NIG, TAS1C, AT5G25415, FAD3, AT2G14870, AT2G06270, RGP3, AT3G26610, AT3G52480, SYN1, AT4G19440, DABB1, FUS6, AT4G25672, AT4G28260, AT2G41178, AT1G53770, ROPGEF1, ABCG20,
UGT84A4, AT1G68140, CMT1, WRKY32, AT4G08330, CRK3, AT5G34847, PYL4, AT3G50120, AGL15, PSBX, CSLA02, AT4G31310, FLR1, AT2G39795, AT4G39320, SRS, MTM2, BCS1, AT1G20430, AT3G32043, NRT1:2, ARO4, ACD5, ATCES1,
AT1G12160, PHT1;4, AT2G41225, RLP33, AT1G22570, AT2G40230, CEJ1, AT5G52140, EULS3, AT1G63480, EIF4B2, AT5G07150, AT1G63740, ALDH22A1, OPT8, PGSIP2, NAC3, AT4G14840, AT3G33187, AT1G59660, AT3G15940, AT4G03480, AT3G59765, AT1G74820, AT4G29590,
RHM3, AT1G20890, AT1G33190, AT5G04810, SIP4, SIRB, AT1G20310, AT2G32905, AT3G54740, GA2OX6, AT3G23040, AT4G32000, AT1G80230, AT5G28560, AT4G00390, AT4G09780, AT3G06142, AT5G25470, AT3G07274, MYB49, AT1G13670, AT1G51330, SCRL3, AT4G00238, PBL1,
AT5G24490, CMPG2, AT4G26710, AT3G15534, AT3G17410, SNAP33, AT1G10890, HR2, AT3G42792, CSN5A, CNX5, AT1G72530, PDLP2, HSL2, AT5G67510, SGT1B, GRF4, PPC2, AT1G27180, AT5G40720, RTFL22, CaS, PGLCT, AT2G38255, AT3G23510,
AT1G03290, AT5G66600, WAK2, ADC2, AT1G11925, ABI1, AT4G32340, AT1G72910, EMB3137, AGO1, BPEp, AT1G42740, AT4G13960, AT3G27220, AT3G11860, ROPGEF6, AT5G24200, PROPEP3, AT4G29750, AT4G30650, AT1G80850, AT3G59350, MIND, AT1G18382, AT4G00350,
SULTR3;1, AT3G62455, AT1G15400, EXT13, AT3G20360, AT5G45700, WOX13, GILT, ATPC1, AT5G24610, AT4G03460, bHLH39, AT1G61160, BRG1, KUP7, AT4G00342, THO7, AT2G15130, CZF1, AT5G67000, CB5-C, AT5G12850, AT5G51270, AT5G47225, AT2G15610,
AT5G37490, AT1G48405, AT4G19110, AT5G28491, AT5G60250, AT1G34150, AT2G35945, EXT3, AT2G29360, UMAMIT37, AT5G13890, AT4G28420, AT1G53350, SDE5, AT2G47630, WOX4, GLU2, ARO2, AT5G11350, AT3G48195, AT5G35860, EIN3, NF-YA8, AT1G45832, TCP5,
AT4G31210, AT4G33550, FUS5, AT5G48560, AT2G38970, AT4G14280, AT5G24260, E12A11, AT2G15325, AT2G10014, DRM2, NS1, VEL1, RA-5, AT1G66920, FDM1, AT3G27950, LTP, IDD5, AT1G55930, AT3G24710, AT1G63770, SULTR2;1, PIP5K2, AT3G60420,
AT1G23690, FY, AT1G05894, GLYR2, AT1G11390, AT4G20470, AT3G25572, AT3G12900, BAK1, TUA6, AT5G42785, AT5G11830, AT5G13260, PBS1, GID1C, AT5G09760, TLP7, AT3G33058, KUP6, CYP704A2, SVL4, AT4G37240, PLC8, PID, MYB62,
AT1G57650, WDR55, AT3G60980, AT2G43390, AT2G20550, CRF2, AT2G33900, AT5G64870, AT3G27150, ATGA2OX1, AT2G43795, AT3G11960, BPC5, AT1G50820, APC2, AT5G10460, AT1G20360, PDIL1-2, Phox2, MVD1, AT5G21070, RBOHD, EXPA15, AT1G01260, AT1G70420,
AT5G53700, AT1G22040, AT2G45220, GAPB, LOG5, AT5G66390, AT3G60470, AT1G43980, SAUR21, TCX2, AT1G19110, AT2G28755, DOF4.5, HMGB5, AT5G03370, AT1G05291, AT3G15650, ANAC026, AT5G42860, AT5G56452, FTRA1, AT3G21965, CAB1, AT3G13880, SIB2,
AT5G03620, AT2G10220, AT3G25990, COQ3, MYB4R1, AT2G43090, DCAF1, ALF5, GDI, ADF5, AT5G05330, AT4G31100, NAD-ME2, mtACP2, PAO3, AT1G60830, AT5G52540, AT4G22370, NRT1.1, ARR3, AT1G21290, AT3G50620, AT3G13820, CERK1, ATAUX2-11,
AT4G11216, AT4G32560, GASA5, AAP6, EMB1467, AT4G25030, BGAL4, AT3G09410, IPT7, AT1G61620, AT5G47020, AT2G15340, GPAT6, CYP71A24, SPPL5, AT3G44870, AT3G58877, RK3, NSL1, HK5, LUG, AT1G44120, AT1G61600, AT2G47680, AT5G25930,
NHL3, ERF2, HIK, AT1G42470, AT2G07400, HIRA, CYP72A7, COW1, AT2G28690, AT3G62735, XBAT34, AT5G08300, AT3G20015, AT2G12720, AT3G02900, AT3G17340, FRS7, CES101, AT5G23890, SETH2, NAC042, AT1G72890, AT2G23200, CSTF77, AT1G21070,
AT3G24190, SRS7, STP6, DUF6, AT5G27095, MRLK, AT2G29628, HEMA2, NiaP, AT2G22510, AT1G78830, SAUR9, AT1G31875, TPK4, AT2G15280, AT5G06670, AT1G55440, AT1G55980, AT5G25422, AT1G70990, AT3G07273, AT1G15540, AT3G49810, AT1G60420, AT5G17350,
CRCK3, AGO4, OVA9, AT1G25520, AT1G72070, AT5G05190, AT2G02205, AT1G12190, AT2G20298, ANNAT1, DEG12, GRP3S, AT1G51230, AT3G48660, AT1G04360, PLA-I{beta]2, AT3G27120, GER2, AT1G59550, AT5G40270, MAPKKK14, AT4G36660, CYP97B3, AT3G14560, SAD2,
ZAT11, CML43, GRX480, AAE7, MGH3, AT4G31650, AT3G22750, AT4G16140, AT1G74840, RLP38, AT3G01472, AT4G32915, AT3G50170, AT5G27920, UBC25, AT3G09510, CRK23, AT1G76610, CLE6, TCH4, AT1G50730, HIT3, AT1G52110, AT5G07770, AT2G03500,
WRKY33, LOB, AHG2, AT5G12300, AT1G80880, MYB25, AT5G45840, AT1G67580, GAMMA CA2, ERF1, AT1G48490, AT3G62510, AT3G30705, SOT12, AT1G26130, AT1G73875, EXO70F1, AT2G16380, TAG1, SZF1, AT1G55550, AT2G46915, AT3G02160, PHO2, AT5G62580,
AT5G56960, AT1G51645, AT4G18670, AQI, AT5G49120, PP2CA, DFL1, AT2G29995, AT2G07180, AT1G62310, HDH, AT3G47490, AT1G74640, AT2G22660, ALPHA-SNAP2, AT1G74140, AT1G69860, AT2G03821, DTA2, FMA, AT1G42350, AT3G58770, IP5PII, PHR1, AT1G66180,
FEY, AT4G11550, AT1G11060, IQD19, AT5G11720, AT3G42645, AT5G51620, AT2G01250, AT5G47250, AT1G05350, AT3G61690, AT5G52030, AT1G78400, CRL1, AT5G14230, AT3G63270, AT3G29680, AT4G23730, CER2, PP5.2, AT1G61910, AT2G45750, AT4G17580, AT5G50136, AT5G01734,
AT5G52380, BZIP25, AT5G60750, AT5G13030, AT5G07140, CRK20, AT3G14910, AT3G30740, AT5G47070, CLT1, AT2G17590, AT2G27770, AT1G73170, NAC036, AT5G44220, AT5G37130, KU70, AT5G45605, AT3G41979, RLP20, AT4G07940, AT3G52060, AT5G48990, AT5G16040, AT4G01960,
AT2G43150, CYP735A2, AT5G02230, AT2G28920, AT5G60280, TRE1, AT2G30620, RLP26, AT5G36990, LYK5, AT1G11900, AT1G63835, AT4G34420, NMT2, TEJ, AT2G44930, EP1, AT2G22530, HA2, AT5G42250, GDU5, UCP2, RTFL2, EXPA13, AT1G14260,
AT2G15500, CYP705A1, IQD24, AT2G18540, AT5G01350, AT5G08110, AT4G15545, AT1G05370, AFP3, TMKL1, CYP710A3, AT1G64385, AT4G37480, AT3G18560, PHS1, MPK6, AT3G52470, AT5G52610, AT1G35300, scpl30, AT2G37975, EXPB1, TUB2, LCBK2, AT3G03000,
AT5G12060, AT1G30340, PEL3, AT5G45240, AT1G34280, UGT73B2, PP2-A3, ROPGEF11, AT3G42950, MLO3, UGT72E1, AT1G33230, AT5G22560, AT4G10980, AT3G54790, AT1G23390, PRH75, AT5G39090, CSLD3, PERK5, AT1G06790, ASPGA1, ACO2, NADP-ME4, AT5G53710,
AT1G17970, AT3G24005, AT1G55270, AT4G16830, GLR2.7, Prx37, AT1G64610, TMM, AT5G07322, TBL28, AT5G12270, AT1G04200, LAC10, CSLA03, AT4G11630, ATR, AT5G06210, AT5G46840, AT1G24148, AT5G57035, PUX2, AT3G19430, PEN3, AT2G32470, AT1G72060,
AT1G50450, AT4G40050, KCS3, AT1G29720, AT4G25692, AT2G21230, AT4G31200, AT4G11790, AT1G71910, AT1G33430, AT1G27890, XYL1, XND1, AT4G39610, AT1G33020, MIR827, NCED4, AT5G44418, NHL25, SPT, GH3.17, AT3G06880, MKK7, HB53, PRP39,
AT3G11420, AT5G28300, SC3, CNI1, FUM1, AT3G33175, GYRB2, AT3G15115, AT3G49610, TPS8, ABCB12, YLS7, QWRF9, HXK3, AT2G40250, AT3G42916, MKK4, AT1G01440, AT4G18940, TT12, SDG16, AT4G29735, MED6, AT3G48860, AT2G05803,
AT3G29800, AT3G06180, ML5, CYP71A25, RABH1d, EP3, AT1G67120, AT1G10990, AT4G25670, AT5G15948, AAT, AAC2, AT5G47170, AT5G22700, AT3G12880, emb2444, AT3G24600, AT2G14255, AT2G35658, AT2G29010, AT5G57535, AT3G59570, AT5G54790, pEARLI4, BAM2,
PES1, AT5G63900, RAB7A, AT2G41760, AT5G65340, GLR1.4, AT2G28620, AT5G25420, VAR1, P4H2, AT4G19460, VPS24.1, AT2G03250, ATS1, PNP-A, AT5G01890, AT1G79245, MUS81, AT3G15760, AGL23, CRA1, UCP3, MES14, alpha-ADR, AT3G58720,
AT3G12940, KEU, AT3G55700, CAM6, AT2G23530, FD3, AT1G66480, DRIP1, AT4G28703, SMC6A, AT3G33130, NPY5, PSK6, AT3G25680, AT1G35435, FEZ, SRPK4, ABIL1, CYS2, AT5G44575, GATA6, AT5G60530, NST-K1, AT2G47550, AT5G08650,
AT3G29170, Rap2.6L, AT3G58580, RPL23AA, AT3G42550, CPK7, AT4G37022, BBX31, AT5G67290, SYP111, AT5G37352, NAC1, AT1G36445, AT1G52950, LYK2, AT5G51490, BSK11, AT1G24485, RAN4, AT5G64401, PSK3, PUB54, AT5G16300, AT2G04860, DET2,
ABA1, AT4G34035, CAT2, AT4G00955, TAS3, AT1G65170, AT1G63580, EXLA3, AT1G04030, AT1G02070, VDAC3, SCL30A, AT2G03000, AT3G48640, CuAO1, AT4G08860, AT5G44990, AT2G45670, AT3G01930, AT2G36885, AT3G27400, AT1G65130, MC6, UNE1, AT5G18360,
AT3G46690, AT1G01570, KCS15, PRE5, MIR172c, MYB122, AT2G02520, AT4G31136, PAP9, RBL, LGT8, PDE334, WAKL10, AT1G48330, AT2G44290, CUC2, PUB13, MKK2, FRS5, AT1G62660, AT4G19530, AT1G73480, UPS5, KCS8, AT2G20330,
ABCB11, APX2, SYN2, WRKY8, VPS28-2, AT4G01245, GPAT7, AT3G28580, MAML-4, GAUT6, AT4G24290, RABA2c, MLH1, EDS16, MDA1, HDG2, MBD3, AT1G23710, AT5G01960, CLE14, GPAT3, 5PTase12, DRP4C, HAP8, AT2G39530,
CAM2, AT3G05260, CCD1, AT4G17690, ADT4, XDH1, CRK32, AT1G49100, AT3G06220, AT4G24480, AT2G45850, AT4G23515, AT4G11000, AT3G20160, ZW18, AT1G79190, NAC082, AT2G04042, AT5G62130, HAM4, ATPMEPCRD, AT1G04800, AT3G22430, AT1G22230, AT3G28670,
AT1G33550, AT5G02550, AT5G19350, AT5G13620, MEE57, AT4G29050, AT5G45410, AT1G16260, AT3G59052, AT4G28460, AT1G04230, AT4G31790, PFK3, AT3G48480, AMT1;2, NIMIN1, QUL1, LACS3, AT1G55650, MIR169h, AT1G64680, AT3G51370, AT2G03100, AT1G35660, AT1G33840

Transcription factor: WRKY55 (AT2G40740)
